# regulation of DNA-templated transcription initiation

Organism: Escherichia coli K-12
Source: Gene Ontology annotations
Aspect: biological process
Evidence codes: IBA biological aspect of ancestor; IDA direct assay; IEA electronic annotation; IMP mutant phenotype

Any process that modulates the frequency, rate or extent of DNA-templated transcription initiation.

Genes annotated directly (16):
- cra (DNA-binding transcriptional regulator Cra): acts upstream of or within, IDA PMID:8577250
- fecR (ferric citrate regulator FecR): acts upstream of or within, IMP PMID:7752886
- fliA (RNA polymerase sigma factor FliA): involved in, IDA PMID:2644646; IEA
- hyfR (DNA-binding transcriptional activator HyfR): acts upstream of or within, IMP PMID:12426353
- lsrR (DNA-binding transcriptional repressor LsrR): acts upstream of or within, IMP PMID:15743955 | involved in, IBA
- nac (DNA-binding transcriptional dual regulator Nac): involved in, IBA
- nhaR (DNA-binding transcriptional activator NhaR): involved in, IBA
- oxyR (DNA-binding transcriptional dual regulator OxyR): acts upstream of or within, IDA PMID:8483417
- phoB (DNA-binding transcriptional dual regulator PhoB): acts upstream of or within, IDA PMID:8648643
- rpoA (RNA polymerase subunit alpha): involved in, IDA PMID:2644646; IDA PMID:29581236; IDA PMID:31131408
- rpoB (RNA polymerase subunit beta): involved in, IDA PMID:2644646; IDA PMID:29581236; IDA PMID:31131408
- rpoC (RNA polymerase subunit beta'): involved in, IDA PMID:2644646; IDA PMID:29581236; IDA PMID:31131408
- rpoD (RNA polymerase sigma factor RpoD): involved in, IDA PMID:29581236
- rpoE (RNA polymerase sigma factor RpoE): involved in, IDA PMID:31131408; IEA
- rpoZ (RNA polymerase subunit omega): involved in, IDA PMID:2644646; IDA PMID:29581236; IDA PMID:31131408
- yjhU (putative DNA-binding transcriptional regulator YjhU): involved in, IBA

Genes annotated directly: involved in, IEA (4):
fecI, rpoH, rpoN, rpoS

Complexes and other annotated entities (3):
- DNA-directed RNA polymerase holoenzyme complex, Sigma70 variant: involved in, IDA PMID:29581236
- DNA-directed RNA polymerase holoenzyme complex, SigmaE variant: involved in, IDA PMID:31131408
- DNA-directed RNA polymerase holoenzyme complex, SigmaF variant: involved in, IDA PMID:2644646

Further genes annotated to more specific terms (24):
argR, baeR, cecR, csgD, csqR, decR, deoR, dgoR, dinJ, fhlA, glaR, lldR, mntR, modE, mraZ, nanR, nikR, norR, paaX, racR, sdiA, slyA, torI, yhaJ

Identifier: GO:2000142
Synonyms: regulation of DNA-dependent transcription, initiation; regulation of DNA-templated transcription, initiation; regulation of initiation of DNA-dependent transcription; regulation of transcription initiation, DNA-dependent
Parent terms: is a regulation of DNA-templated transcription
Regulates: regulates DNA-templated transcription initiation
Child terms with annotated genes: negative regulation of DNA-templated transcription initiation (16); positive regulation of DNA-templated transcription initiation (13)
